# infantile hypertrophic cardiomyopathy

Organism: Saccharomyces cerevisiae S288C
Source: Alliance of Genome Resources disease annotations
Evidence codes: IMP mutant phenotype; ISS sequence or structural similarity

A hypertrophic cardiomyopathy characterized by isolated hypertrophic cardiomyopathy and congestive heart failure that has material basis in mutation in the overlapping mitochondrial genes MTATP6 and MTATP8.

Associated genes (1):
- TRZ1 (tRNase Z): implicated, IMP PMID:23849775; ISS based on ELAC2 (Hsa) PMID:23849775

Identifier: DOID:0111753
Parent terms: is a hypertrophic cardiomyopathy
